Torticollis
Homo sapiens, Harmonizome dataset DisGeNET Gene-Phenotype Associations

Link: https://www.disgenet.org/browser/0/1/0/C3710741
Set type: phenotype
Association: gene-phenotype associations curated from genetic association studies
Measurement: genetic association by data aggregation from genome-wide association and other genetic association studies

Genes (53):
ACTA1, ACTL6A, ANO3, APTX, ARID1B, ATP13A2, ATP1A3, CACNA1A, CDK10, CIZ1, COL12A1, COL6A1, COL6A2, COL6A3, COLEC11, CP, DBH, DNM2, DRD2, DRD5, EBF3, EXOC6B, FLG, FLI1, GCH1,
GDAP2, GNAL, HPCA, KCNC3, KCTD17, KIF1C, KMT2B, MAPT, MECP2, MYF5, NAA10, NEK9, PCGF2, PNKD, PRKRA, PRRT2, SCP2, SGCE, SRCIN1, TBCK, TBP, TGM6, THAP1, TOR1A, TRPV4,
TUBB3, TUBB4A, ZNF142
